Disease: autosomal dominant intellectual developmental disorder 74
Species: Xenopus tropicalis
Database: Alliance of Genome Resources disease annotations
Description: An autosomal dominant intellectual developmental disorder characterized by global developmental delay, including delay of gross and fine motor skills and speech delay, and variable subtle dysmorphic facial features that has material basis in heterozygous mutation in the HNRNPC gene on chromosome 14q11.
Identifier: DOID:0061047
Synonyms: MRD74
Parent terms: is a autosomal dominant intellectual developmental disorder
Evidence codes: IEA electronic annotation

Associated genes (1):
- hnrnpc (heterogeneous nuclear ribonucleoprotein C (C1/C2)): implicated via orthology, IEA based on HNRNPC (Hsa)
